Organism: Homo sapiens
Source: miEAA, miRTarBase mature

microRNAs (27):
- hsa-miR-16-5p
- hsa-miR-374b-3p
- hsa-miR-195-5p
- hsa-miR-103a-3p
- hsa-miR-4524b-5p
- hsa-miR-1260a
- hsa-miR-1260b
- hsa-miR-6852-3p
- hsa-miR-548p
- hsa-miR-323a-3p
- hsa-miR-98-5p
- hsa-miR-192-5p
- hsa-let-7b-5p
- hsa-miR-6838-5p
- hsa-miR-1224-3p
- hsa-miR-215-5p
- hsa-miR-188-3p
- hsa-miR-15a-5p
- hsa-miR-3156-3p
- hsa-miR-15b-5p
- hsa-miR-4524a-5p
- hsa-miR-503-5p
- hsa-miR-497-5p
- hsa-miR-3909
- hsa-miR-545-3p
- hsa-miR-646
- hsa-miR-424-5p

microRNA set: PRDM4
